# torsion dystonia 6

Organism: Xenopus laevis
Source: Alliance of Genome Resources disease annotations
Evidence codes: IEA electronic annotation

A generalized dystonia that is characterized by early-onset generalised dystonia typically involing the craniocervical region with spasmodic dysphonia that has material basis in autosomal dominant inheritance of heterozygous mutation in the THAP domain containing 1 gene (THAP1) on chromosome 8p11.

Associated genes (2):
- thap1.L (THAP domain containing, apoptosis associated protein 1 L homeolog): implicated via orthology, IEA based on THAP1 (Hsa)
- thap1.S (THAP domain containing, apoptosis associated protein 1 S homeolog): implicated via orthology, IEA based on THAP1 (Hsa)

Identifier: DOID:0090039
Synonyms: DYT6; THAP1-RELATED DISORDER; Torsion dystonia adult onset mixed type
Parent terms: is a autosomal dominant disease; is a Dystonia Musculorum Deformans
